gonadal dysgenesis
Xenopus laevis, Alliance of Genome Resources disease annotations

A disorder of sexual development that is characterized by a progressive loss of germ cells on the developing gonads of an embryo.

Identifier: DOID:14447
Synonyms: gonadal agenesis; gonadal dysgenesis syndrome
Parent terms: is a disorder of sexual development; is a hypogonadism
Child terms with annotated genes: Perrault syndrome (8); dilated cardiomyopathy-hypergonadotropic hypogonadism syndrome (2); 46,XX sex reversal (6); 46,XY complete gonadal dysgenesis (20); 46 XX gonadal dysgenesis (12); Turner syndrome (4)
Evidence codes: IEA electronic annotation

Associated genes (3):
- cbx2.L (chromobox 2 L homeolog): implicated via orthology, IEA based on CBX2 (Hsa)
- stard8.L (StAR related lipid transfer domain containing 8 L homeolog): implicated via orthology, IEA based on STARD8 (Hsa)
- cbx2.S (chromobox 2 S homeolog): implicated via orthology, IEA based on CBX2 (Hsa)

Further genes annotated to more specific terms (44):
akr1c2.L, akr1c2.S, akr1c4.S, bmp15.L, clpp.L, clpp.S, cyp11a1.S, dap3.L, dhh.L, dhh.S, dhx37.L, dhx37.S, eral1.L, esr2.L, hars2.L, hrob.L, hrob.S, hsd17b4.L, igf1.L, igf1.S, lars2.L, lmna.L, lmna.S, map3k1.L, map3k1.S,
mcm9.L, mrps22.L, nr0b1.L, nr0b1.S, nr2f2.L, nr2f2.S, nr5a1.L, nr5a1.S, nup107.S, psmc3ip.L, sox9.L, sox9.S, spidr.L, twnk.L, vdr.L, vdr.S, zfpm2.L, zfpm2.S, zswim7.L
